# Domain of unknown function DUF3585

Organism: Homo sapiens
Source: Harmonizome dataset InterPro Predicted Protein Domain Annotations
Set type: protein domain
Association: protein-protein domain associations by sequence similarity to domain signatures
Measurement: association by computational motif search

Genes (8):
BMERB1, EHBP1, EHBP1L1, MICAL1, MICAL2, MICAL3, MICALL1, MICALL2

Link: https://www.ebi.ac.uk/interpro/entry/IPR022735
